# dermatitis herpetiformis

Organism: Xenopus tropicalis
Source: Alliance of Genome Resources disease annotations
Evidence codes: IEA electronic annotation

Rare, chronic, papulo-vesicular disease characterized by an intensely pruritic eruption consisting of various combinations of symmetrical, erythematous, papular, vesicular, or bullous lesions. The disease is strongly associated with the presence of HLA-B8 and HLA-DR3 antigens. A variety of different autoantibodies has been detected in small numbers in patients with dermatitis herpetiformis.

Associated genes (5):
- eln1 (tropoelastin 1): implicated via orthology, IEA based on ELN (Hsa)
- lta (lymphotoxin alpha): implicated via orthology, IEA based on LTA (Hsa)
- vegfb (vascular endothelial growth factor B): marker via orthology, IEA based on VEGFA (Hsa)
- tnf (tumor necrosis factor): implicated via orthology, IEA based on TNF (Hsa)
- vegfa (vascular endothelial growth factor A): marker via orthology, IEA based on VEGFA (Hsa)

Identifier: DOID:8505
Synonyms: dermatosis herpetiformis; Duhring's disease; Duhring disease
Parent terms: is a autoimmune disease of skin and connective tissue; is a vesiculobullous skin disease
